Compound: FENRETINIDE
Species: Homo sapiens
Database: Probes & Drugs

Targets (30):
- ALDH1A1 (aldehyde dehydrogenase 1 family member A1): biochemical pActivity 4.72
- ALOX15 (arachidonate 15-lipoxygenase): biochemical pActivity 5.0
- BLM (BLM RecQ like helicase): biochemical pActivity 4.55
- CYP3A4 (cytochrome P450 family 3 subfamily A member 4): biochemical pActivity 4.8
- DEGS1 (delta 4-desaturase, sphingolipid 1): biochemical pActivity 7.0
- FFP: biochemical pActivity 4.05
- FTL (ferritin light chain): biochemical pActivity 4.55
- GMNN (geminin DNA replication inhibitor): biochemical pActivity 4.5
- HIF1A (hypoxia inducible factor 1 subunit alpha): biochemical pActivity 4.4
- HPGD (15-hydroxyprostaglandin dehydrogenase): biochemical pActivity 4.55
- HSD17B10 (hydroxysteroid 17-beta dehydrogenase 10): biochemical pActivity 4.6
- HTT (huntingtin): biochemical pActivity 4.7
- IDO1 (indoleamine 2,3-dioxygenase 1): cellular pActivity 4.22
- IDO2 (indoleamine 2,3-dioxygenase 2): cellular pActivity 4.73
- KDM4E (lysine demethylase 4E): biochemical pActivity 4.7
- KMT2A (lysine methyltransferase 2A): biochemical pActivity 5.18
- LEF: biochemical pActivity 5.0
- LMNA (lamin A/C): biochemical pActivity 4.8
- MAPK1 (mitogen-activated protein kinase 1): biochemical pActivity 4.4
- MAPT (microtubule associated protein tau): biochemical pActivity 4.88
- MEN1 (menin 1): biochemical pActivity 5.18
- MTOR (mechanistic target of rapamycin kinase): cellular pActivity 4.76
- NFKB1 (nuclear factor kappa B subunit 1): biochemical pActivity 5.2
- PMP22 (peripheral myelin protein 22): biochemical pActivity 4.07
- PSAP (prosaposin): biochemical pActivity 5.16
- PTPN11 (protein tyrosine phosphatase non-receptor type 11): biochemical pActivity 4.2
- RBP4 (retinol binding protein 4): biochemical pActivity 6.22
- RORC (RAR related orphan receptor C): biochemical pActivity 5.03
- THPO (thrombopoietin): biochemical pActivity 5.0
- TP53 (tumor protein p53): biochemical pActivity 4.7
